Organism: Mus musculus
Source: Gene Ontology annotations
Aspect: molecular function
Further genes annotated only to more specific terms: 1875
Evidence codes: EXP inferred from experiment; IBA biological aspect of ancestor; IDA direct assay; IEA electronic annotation; IMP mutant phenotype; ISO sequence orthology; ISS sequence or structural similarity; NAS non-traceable author statement; TAS traceable author statement

Genes annotated directly (19):
- Mt3 (metallothionein 3): enables, IDA PMID:12130647; IEA; IBA
- Hspe1 (heat shock protein 1 (chaperonin 10)): enables, IBA
- Hrg (histidine-rich glycoprotein): enables, ISS; ISO
- Snn (stannin): enables, IEA; ISO
- Mt1 (metallothionein 1): enables, IDA PMID:12130647; IDA PMID:15033980; IEA; IBA
- Mt2 (metallothionein 2): enables, IEA; IBA
- Scd1 (stearoyl-Coenzyme A desaturase 1): enables, IDA PMID:26098370
- Prnp (prion protein): enables, EXP (has input ChEBI:29036; has input ChEBI:49786; has input ChEBI:29105; has input ChEBI:29035) PMID:11438695; IDA (has input ChEBI:29036; has input ChEBI:49787) PMID:11438695
- Rag1 (recombination activating 1): enables, IMP PMID:10601033; IEA
- Hmgcll1 (3-hydroxymethyl-3-methylglutaryl-Coenzyme A lyase-like 1): enables, ISS
- Cisd3 (CDGSH iron sulfur domain 3): enables, ISS; ISO
- Dpm1 (dolichyl-phosphate mannosyltransferase subunit 1, catalytic): enables, ISS
- Aptx (aprataxin): enables, TAS PMID:11586300
- Cps1 (carbamoyl-phosphate synthetase 1): enables, IEA; ISO
- Hivep2 (human immunodeficiency virus type I enhancer binding protein 2): enables, TAS PMID:11668343
- Polb (polymerase (DNA directed), beta): enables, ISO; IEA
- Rpe (ribulose-5-phosphate-3-epimerase): enables, ISS; IBA; ISO
- Hspe1-rs1 (heat shock protein 1 (chaperonin 10), related sequence 1): enables, IBA
- Mt4 (metallothionein 4): enables, IDA PMID:15033980; IEA; IBA

Genes annotated directly: enables, IEA (213):
Ccs, Arih1, Alox5, Adhfe1, Ido1, Mib2, Pde4b, Zfyve26, Rbm26, Zc3h6, Acacb, Impdh2, Nt5e, Exog, Nup42, Aox2, Zc3h12d, Hectd1, Pcca, Metap2, Zfyve9, Arg1, Cbl, Zc3h13, Xdh,
Aox1, Apip, Zrsr2-ps1, Pitpnm3, Aox4, Cad, Zc3h11a, Armc1, Mtr, Parp12, Unkl, Mib1, Fgd6, Trmt44, Zfp711, Plekhf1, Tiparp, Ppp1r10, Haao, Suclg2, Nudt12, Zfp36l1, Mtg2, Mkrn1, Pitpnm1,
Smap1, Sucla2, Cpsf4, Cpsf4l, Helz, Endod1, Fgd4, Glo1, Rc3h2, Ide, Rimklb, Carns1, Zc3h3, Zc3h8, Zc3h7a, Agmat, Rnf8, Trim43a, Zfyve28, Rnf20, Wdfy3, Itpk1, Mocs1, Trim3, Rufy1,
Srr, Wdfy2, Rbm27, Alox15, Sod3, Atp7b, Brca1, Dph3, Zc3hav1l, Rnf121, Acaca, Alox12, Rc3h1, Mtmr4, Sod1, Trim65, Ido2, Rnf213, Impdh1, Wdfy1, Zfy2, Zfyve16, Mmut, Nudt14, Lonrf3,
Dtx4, Dus3l, Mbnl2, Zfx, Rnf185, Pitpnm2, Tdo2, Fgd2, Zfy1, Nudt16l2, Prr3, Pclo, Rufy2, Mbnl3, Cblb, Trim30d, Trim21, Alox12e, Uqcrc1, Traf2, Zc3hav1, Unk, Zc3h18, Rnf220, Alox12b,
Rbsn, Rnf113a2, Rtel1, Trmt1, Ankfy1, Atox1, Mkrn3, Uqcrc2, Enpp1, Nrdc, Zfyve1, Parn, Zc3h14, Zfyve21, Fyco1, Trim43b, Herc2, Aloxe3, Rnf207, Mbnl1, Rimkla, Trim43c, Trim71, Pmpcb, Exo1,
Zgpat, Rnf112, Zc3h15, Zrsr2, Zfp36, Zmat5, Plekhf2, Gart, Tgfbr2, Fgd5, Eea1, Zc3h10, Mkrn2, Zfyve27, Cnot4, Rbm22, Metap1d, Pmpca, U2af1, Leng9, Toe1, Sec23ip, Enpp2, Alad, Trim40,
Metap1, Mccc1, Bsn, Ddhd1, Zc3h7b, Zfp36l2, Hgs, Enpp3, Topors, Zfyve19, Dhx57, Atp7a, Zc3h4, Aox3, Acp7, Pcx, Rnf113a1, Endog, Zc3h12b, Arg2, Fgd1, Traf4, Sod2, Pikfyve, Lap3,
Ddhd2, Zc3h12c, Npepl1, Pitrm1, Alox8, Zfp36l3, Mtmr3, Rnf40, U2af1l4, Pan3, Nudt13, Fgd3, Rnf10

Genes annotated directly: enables, ISO (6):
Plod3, F9, Nudt22, Slc39a4, Rtn4, Lman1

Genes annotated directly: enables, ISS; IEA; ISO (8):
Apex1, Mblac1, Hmgcl, Postn, Cpsf3, Fbp1, Pir, Papolg

Complexes and other annotated entities (3):
- Amyloid-beta protein 40/42 oligomeric complex: enables, NAS PMID:26898943
- Amyloid-beta protein 42 oligomeric complex: enables, NAS PMID:26898943
- Amyloid-beta protein 40 oligomeric complex: enables, NAS PMID:26898943

GO term: metal ion binding
Binding to a metal ion.
Identifier: GO:0046872
Synonyms: metal binding
Parent terms: is a cation binding
Child terms with annotated genes: magnesium ion binding (246); calcium ion binding (712); alkali metal ion binding (21); lead ion binding (5); metal chelating activity (1); transition metal ion binding (1110)
